Disease: extrapulmonary tuberculosis
Species: Xenopus tropicalis
Database: Alliance of Genome Resources disease annotations
Description: A tuberculosis that occurs at body sites other than the lung.
Identifier: DOID:0050598
Parent terms: is a tuberculosis
Child terms with annotated genes: pleural tuberculosis (9); urogenital tuberculosis (2)
Evidence codes: IEA electronic annotation

Associated genes (7):
- cxcl8a.2 (C-X-C motif chemokine ligand 8a gene 2): marker via orthology, IEA based on CXCL8 (Hsa)
- clec6a (asialoglycoprotein receptor 1-like): implicated via orthology, IEA based on CLEC4M (Hsa)
- ereg (epiregulin): implicated via orthology, IEA based on EREG (Hsa)
- cxcl8b.2 (C-X-C motif chemokine ligand 8b gene 2): marker via orthology, IEA based on CXCL8 (Hsa)
- cxcl2 (C-X-C motif chemokine ligand 2): marker via orthology, IEA based on CXCL8 (Hsa)
- clec4ml (C-type lectin domain family 4 member M like): implicated via orthology, IEA based on CD209 (Hsa), CLEC4M (Hsa)
- cxcl8a (C-X-C motif chemokine ligand 8a gene 1): marker via orthology, IEA based on CXCL8 (Hsa)

Further genes annotated to more specific terms (11):
tnc ada ccr2 foxp3 il4r LOC105946938 ada2 mmp9.2 LOC105948365 il1b ada.2
